Organism: Gallus gallus
Source: Gene Ontology annotations
Aspect: biological process
Evidence codes: IBA biological aspect of ancestor; IEA electronic annotation; TAS traceable author statement

Genes annotated directly (3):
- AVR2 (avidin related protein 2): involved in, TAS PMID:16212654
- SLC27A1 (solute carrier family 27 member 1): involved in, IEA
- SLC5A6 (solute carrier family 5 member 6): involved in, IBA; IEA

GO term: biotin transport
The directed movement of biotin into, out of or within a cell, or between cells, by means of some agent such as a transporter or pore. Biotin is cis-tetrahydro-2-oxothieno(3,4-d)imidazoline-4-valeric acid; the (+) enantiomer is very widely distributed in cells and serves as a carrier in a number of enzymatic beta-carboxylation reactions.
Identifier: GO:0015878
Synonyms: vitamin B7 transport; vitamin H transport
Parent terms: is a monocarboxylic acid transport; is a vitamin transport; is a nitrogen compound transport; is a sulfur compound transport
Child terms with annotated genes: biotin import across plasma membrane (2)
